Atomoxetine
Homo sapiens, DSigDB

Evidence: approved drug, PubChem bioassay activity

Targets (8):
- CYP2D6 (cytochrome P450 family 2 subfamily D member 6 (gene/pseudogene)): Potency 6.3096 uM
- CYP1A2 (cytochrome P450 family 1 subfamily A member 2)
- SLC6A2 (solute carrier family 6 member 2): IC50 0.003 uM; IC50 0.0031 uM; IC50 0.005 uM; IC50 0.0051 uM
- SLC6A4 (solute carrier family 6 member 4): IC50 0.048 uM; IC50 0.18 uM; IC50 0.19 uM
- TDP1 (tyrosyl-DNA phosphodiesterase 1): Potency 29.8554 uM
- KCNH2 (potassium voltage-gated channel subfamily H member 2): IC50 2.1 uM
- TSHR (thyroid stimulating hormone receptor): Potency 31.6228 uM
- SLC6A3 (solute carrier family 6 member 3): IC50 3.0 uM; IC50 3.1 uM
